Organism: Homo sapiens
Source: ChEA3, ARCHS4 co-expression library
Content: the 300 genes whose expression follows the factor's most closely across public RNA-seq samples

Co-expressed genes (300):
SPRY4, PTPRZ1, ETV4, SPRED1, SLC45A2, CALU, ETV1, TRIB2, PHLDA1, CDK2, MITF, B2M, SLC35F1, HLA-E, MTND4P25, LIMD2, FMN1, SRGAP2C, SPRED2, BIRC7, SEPTIN10, CTNNB1, PSD4, ACAP1, RAC2,
ENAH, GPR143, GMFG, MMP16, ARHGDIB, ACSL3, IKZF1, CBX5, NHSL1, TPX2, GNG12, PTPRC, ARHGAP45, WIPF1, PLOD3, PMEL, TBC1D10C, SHC3, LCP1, CORO1A, DOCK1, HCLS1, ARHGAP30, PCDHGC3, LSP1,
PTPRCAP, SRGAP2B, PROX1, RASSF5, PON2, TEAD1, AKNA, GPSM3, CCDC69, MELK, KIRREL1, CCDC88C, MARCKS, ICAM3, DUSP6, RASGRP2, TBC1D16, PTPRG, SLC1A3, CD37, CYTH1, FMNL2, CD53, SOX9, DCBLD2,
IL2RG, TTYH3, GPR161, ANXA5, CCDC88B, LZTS1, TRAF3IP3, LDLRAD3, CYTIP, PLOD1, PTGFRN, MORF4L1, TXNIP, RCSD1, RASAL3, NAV2, SEPTIN2, SMS, ATP2A3, TRPM1, PTPN6, RAI14, SELL, TMC8, TYRP1,
FGD3, CD3E, QKI, ARHGEF1, FKBP9, CD247, PRKCA, TUBA1B, WSCD1, FAM171B, CSPG4, IL16, EPS8, LRP6, SEMA5A, CDCA7L, IRF1, PSMB9, DEF6, CD63, FYB1, PSMB10, CDC42BPA, NOP53, S1PR4,
CRK, MYO10, EVI2B, TAP1, LCP2, CORO2B, NBEAL2, CYTH3, GRK2, BTN3A1, HLA-B, HJURP, EMB, STAT6, SASH3, SPRY2, ITGAL, P2RY8, ZBTB7B, SUN2, JAML, UNC13D, CKAP5, PDIA6, PPFIBP1,
LAT, WAS, FMNL1, TRIM22, ANLN, BIN2, CTNNA1, ARHGAP25, ADGRA3, GRK6, SEPTIN1, FAM78A, DLC1, PARVG, ELOVL6, PRKD3, CD48, ZAP70, SYTL1, NCAPG, LAMC1, SEMA4D, FLI1, PCED1B, R3HDM4,
SEPTIN11, DENND1C, EPN2, PSAT1, GAPDH, GSTK1, NT5E, GMIP, CD7, DBI, MFNG, PSMD2, MGAT5, KIF23, EDNRB, CHST3, ADGRE5, MYO1G, EVL, PBK, OLIG2, BCHE, TCF12, SOX10, DOCK2,
CCT6A, ADAM9, RAB38, CSE1L, KIF4A, COLGALT2, NQO1, CSK, CD52, SORT1, NLRC3, PTN, GIMAP4, TAGAP, FCMR, PDPN, PTK2B, CABLES1, ARRB2, COLGALT1, PIK3CD, NUSAP1, DCT, STXBP2, ARHGAP4,
PIR, SP110, TC2N, RIPOR2, CCDC50, ECT2, GGH, APBB1IP, SCD5, ROBO1, PSMB8, QSER1, RASSF8, ELOVL2, DPEP2, SGCE, PGM3, GAS2L3, SRGAP2, PBXIP1, DENND2D, DAZAP2, DDAH1, APC, GVINP1,
FGR, FERMT2, TRAC, BIRC5, RGS20, RNF166, TPI1, ATP1B2, GSTP1, MYO1F, HLA-A, GIMAP6, DOCK8, KLF2, SALL1, SDC3, TANC1, FABP7, RGS14, CYFIP1, ABCA7, NRP2, SCRN1, FKBP10, DZIP1,
YPEL3, ELF1, BCAT1, TULP3, ATG16L2, SPN, OLIG1, RAB37, ABTB1, HIP1, RCN1, CCNB1, TAGLN2, PLEKHH2, SALL3, POMT2, MYO5A, WWTR1, PRR13, PIMREG, MOB3A, CFP, HMCN1, SIGIRR, RPN2

Transcription factor: ETV5 (ETS variant transcription factor 5)
